# Sorafenib Metabolism Pathway

Organism: Mus musculus
Source: PathWhiz, Enrichment Map gene sets
Note: members projected from human orthologs

Genes (14):
- Erp29 (endoplasmic reticulum protein 29)
- Hyou1 (hypoxia up-regulated 1)
- Dnajb11 (DnaJ heat shock protein family (Hsp40) member B11)
- Pdia6 (protein disulfide isomerase associated 6)
- Cyp2b10 (cytochrome P450, family 2, subfamily b, polypeptide 10)
- Pdia2 (protein disulfide isomerase associated 2)
- Ugt1a1 (UDP glucuronosyltransferase 1 family, polypeptide A1)
- Ppib (peptidylprolyl isomerase B)
- Pdia4 (protein disulfide isomerase associated 4)
- Hspa5 (heat shock protein family A (Hsp70) member 5)
- Cyp2c65 (cytochrome P450, family 2, subfamily c, polypeptide 65)
- Cyp3a16 (cytochrome P450, family 3, subfamily a, polypeptide 16)
- Ugt1a9 (UDP glucuronosyltransferase 1 family, polypeptide A9)
- Sdf2l1 (stromal cell-derived factor 2-like 1)

Identifier: PW000624
